Organism: Mus musculus
Source: Mouse Genome Informatics, Mammalian Phenotype annotations of single-gene genotypes

Genes whose perturbation gives this phenotype (2):
- Cdk5rap1 (CDK5 regulatory subunit associated protein 1): Cdk5rap1<tm1.2Tomik>/Cdk5rap1<tm1.2Tomik> PMID:25738458
- Mterf2 (mitochondrial transcription termination factor 2): Mterf2<Gt(OST453159)Lex>/Mterf2<Gt(OST453159)Lex> PMID:19490905

Phenotype: increased skeletal muscle fiber mitochondrial DNA content
greater than expected amount of DNA contained within the mitochondria of a skeletal muscle fiber
Identifier: MP:0014394
Synonyms: elevated skeletal muscle fiber mitochondrial DNA content; increased skeletal muscle fiber mitochondrial genome size; increased skeletal muscle fiber mtDNA amount
Parent terms: is a abnormal skeletal muscle fiber mitochondrial morphology; is a increased muscle fiber mitochondrial DNA content
